Organism: Rattus norvegicus
Source: miEAA, miRWalk GO mature

microRNAs (3):
rno-miR-1-3p, rno-miR-15b-5p, rno-miR-16-5p

microRNA set: GO0042100 b cell proliferation
